Organism: Homo sapiens
Source: MSigDB 2026.2.Hs, Human Phenotype Ontology

Members (57):
- VSX1 (visual system homeobox 1)
- DBH (dopamine beta-hydroxylase)
- FAS (Fas cell surface death receptor)
- GRHL2 (grainyhead like transcription factor 2)
- COL8A2 (collagen type VIII alpha 2 chain)
- COL4A1 (collagen type IV alpha 1 chain)
- PTPN22 (protein tyrosine phosphatase non-receptor type 22)
- LAMP2 (lysosome associated membrane protein 2)
- TRANK1 (tetratricopeptide repeat and ankyrin repeat containing 1)
- OVOL2 (ovo like zinc finger 2)
- LRAT (lecithin retinol acyltransferase)
- MT-ND5 (mitochondrially encoded NADH dehydrogenase 5)
- CLCNKB (chloride voltage-gated channel Kb)
- MT-ND4 (mitochondrially encoded NADH dehydrogenase 4)
- CACNA1A (calcium voltage-gated channel subunit alpha1 A)
- ATP1A2 (ATPase Na+/K+ transporting subunit alpha 2)
- MT-ND6 (mitochondrially encoded NADH dehydrogenase 6)
- NOP56 (NOP56 ribonucleoprotein)
- ALMS1 (ALMS1 centrosome and basal body associated protein)
- UBAP1L (ubiquitin associated protein 1 like)
- OTX2 (orthodenticle homeobox 2)
- LIM2 (lens intrinsic membrane protein 2)
- KCNA1 (potassium voltage-gated channel subfamily A member 1)
- MT-CO3 (mitochondrially encoded cytochrome c oxidase III)
- MT-ATP6 (mitochondrially encoded ATP synthase 6)
- NDUFS2 (NADH:ubiquinone oxidoreductase core subunit S2)
- DNAJC30 (DnaJ heat shock protein family (Hsp40) member C30)
- MT-CYB (mitochondrially encoded cytochrome b)
- MAPT (microtubule associated protein tau)
- RPE65 (retinoid isomerohydrolase RPE65)
- HLA-A (major histocompatibility complex, class I, A)
- P4HA2 (prolyl 4-hydroxylase subunit alpha 2)
- MT-CO1 (mitochondrially encoded cytochrome c oxidase I)
- MT-ND2 (mitochondrially encoded NADH dehydrogenase 2)
- SPATA7 (spermatogenesis associated 7)
- ABCA1 (ATP binding cassette subfamily A member 1)
- CABP4 (calcium binding protein 4)
- PRPH2 (peripherin 2)
- HGSNAT (heparan-alpha-glucosaminide N-acetyltransferase)
- TACSTD2 (tumor associated calcium signal transducer 2)
- SCN4A (sodium voltage-gated channel alpha subunit 4)
- SCN9A (sodium voltage-gated channel alpha subunit 9)
- COL17A1 (collagen type XVII alpha 1 chain)
- ZEB1 (zinc finger E-box binding homeobox 1)
- HLA-DRB1 (major histocompatibility complex, class II, DR beta 1)
- MT-ND1 (mitochondrially encoded NADH dehydrogenase 1)
- FDXR (ferredoxin reductase)
- SOST (sclerostin)
- KCNJ13 (potassium inwardly rectifying channel subfamily J member 13)
- MT-ND4L (mitochondrially encoded NADH 4L dehydrogenase)
- TGFBI (transforming growth factor beta induced)
- HLA-B (major histocompatibility complex, class I, B)
- SLC12A3 (solute carrier family 12 member 3)
- NLRP3 (NLR family pyrin domain containing 3)
- SLC4A11 (solute carrier family 4 member 11)
- APOA1 (apolipoprotein A1)
- LCA5 (lebercilin LCA5)

Gene set: HP_BLURRED_VISION
Blurred vision. Lack of sharpness of vision resulting in the inability to see fine detail. [https://orcid.org/0000-0002-0736-9199]
Exact source: HP:0000622
